Gene set: inability to walk
Species: Homo sapiens
Database: Harmonizome dataset HPO Gene-Disease Associations
Description: Incapability to ambulate. (Human Phenotype Ontology, HP_0002540)
Link: http://compbio.charite.de/hpoweb/showterm?id=HP:0002540
Set type: phenotype
Association: gene-phenotype associations by mapping disease genes to disease phenotypes
Measurement: association by data aggregation

Genes (19):
ADAR, ADSL, AP4S1, ATP8A2, CDKL5, CLN3, ERBB4, GDAP1, HYCC1, MEF2C, PGAP3, POMT1, SLC16A2, SLC17A5, SLC19A3, SLC9A6, SUCLA2, TK2, TWNK
